Organism: Mus musculus
Source: Gene Ontology annotations
Aspect: molecular function
Evidence codes: IEA electronic annotation; ISO sequence orthology

Genes annotated directly (2):
- Msh2 (mutS homolog 2): contributes to, IEA; ISO
- Msh6 (mutS homolog 6): contributes to, IEA; ISO

GO term: single thymine insertion binding
Binding to a double-stranded DNA region containing a single thymine insertion or a deletion that results in an unpaired thymine.
Identifier: GO:0032143
Parent terms: is a single base insertion or deletion binding
